Gene list: FGL2
Species: Homo sapiens
Database: Enrichr library BioPlex 2017
Set type: proteins that physically interact with the named protein or belong to its complex
Resource: http://bioplex.hms.harvard.edu/

Genes (11):
CDK5RAP2, CYLD, FUT8, GNPDA1, ITPR3, ITPRID2, KIF7, MTFR1, PCNT, SPATA2, ZNF282
